Relations of Homo sapiens RHAG in MSigDB transcription factor motif sets, through Pathway Commons

RHAG has its expression controlled by GATA1; GATA6.